# regulation of reactive oxygen species metabolic process (GO:2000377)

Organism: Rattus norvegicus
Source: miEAA, GO Annotations mature

microRNAs (1):
- rno-miR-21-5p
